Organism: Homo sapiens
Source: Probes & Drugs

Targets (5):
- AMPC: biochemical pActivity 4.95
- CNR1 (cannabinoid receptor 1): biochemical pActivity 6.67; cellular pActivity 6.24
- NR3C1 (nuclear receptor subfamily 3 group C member 1): agonist; biochemical pActivity 7.85; drug target
- PGR (progesterone receptor): biochemical pActivity 6.4
- AR (androgen receptor): biochemical pActivity 5.03

Compound: Alclometasone dipropionate
